# N-acetylneuraminate catabolic process

Organism: Gallus gallus
Source: Gene Ontology annotations
Aspect: biological process
Evidence codes: IBA biological aspect of ancestor; IEA electronic annotation; ISS sequence or structural similarity

The chemical reactions and pathways resulting in the breakdown of N-acetylneuraminate, the anion of 5-(acetylamino)-3,5-dideoxy-D-glycero-D-galacto-non-3-ulosonic acid.

Genes annotated directly (2):
- NPL (N-acetylneuraminate pyruvate lyase): involved in, IBA; IEA; ISS
- AMDHD2 (amidohydrolase domain containing 2): involved in, IEA

Identifier: GO:0019262
Synonyms: N-acetylneuraminate breakdown; N-acetylneuraminate catabolism; N-acetylneuraminate degradation
Parent terms: is a N-acetylneuraminate metabolic process; is a amino sugar catabolic process; is a carboxylic acid catabolic process
